Compounds and their targets, Probes & Drugs
Organism: Homo sapiens

PD184554: SLC6A3 (cellular pActivity 5.7); SLC6A2 (cellular pActivity 5.3)
Bip-tyr-thr-pro-lys-thr(obzl)-gly: SLC6A3 (cellular pActivity 5.75)
PD089698: SLC6A3 (cellular pActivity 5.77); SLC6A2 (cellular pActivity 5.42); SLC6A4 (cellular pActivity 5.21)
PD181584: SLC6A3 (cellular pActivity 5.84); SLC6A2 (cellular pActivity 6.77); SLC6A4 (cellular pActivity 8.7)
PD180835: SLC6A3 (cellular pActivity 5.85); SLC6A2 (cellular pActivity 7.85); SLC6A4 (cellular pActivity 8.02)
PD178805: SLC6A3 (cellular pActivity 5.89); SLC6A2 (cellular pActivity 7.66); SLC6A4 (cellular pActivity 8.27)
PD089690: SLC6A3 (cellular pActivity 5.98); SLC6A2 (cellular pActivity 5.54)
PD180340: SLC6A3 (cellular pActivity 6.0); SLC6A4 (cellular pActivity 6.62); SLC6A2 (cellular pActivity 7.23)
PD218147: SLC6A3 (cellular pActivity 6.01); SLC6A4 (cellular pActivity 7.08); SLC6A2 (cellular pActivity 7.43)
PD180022: SLC6A3 (cellular pActivity 6.06); SLC6A4 (cellular pActivity 7.03); SLC6A2 (cellular pActivity 6.0)
PD188664: SLC6A3 (cellular pActivity 6.22); SLC6A2 (cellular pActivity 6.08); SLC6A4 (cellular pActivity 5.0)
PD089696: SLC6A3 (cellular pActivity 6.26); SLC6A2 (cellular pActivity 5.54); SLC6A4 (cellular pActivity 5.48)
PD181577: SLC6A3 (cellular pActivity 6.34); SLC6A4 (cellular pActivity 7.31); SLC6A2 (cellular pActivity 5.71)
PD093237: SLC6A3 (cellular pActivity 6.4); SLC6A2 (cellular pActivity 5.72); SLC6A4 (cellular pActivity 5.36)
PD178769: SLC6A3 (cellular pActivity 6.4); SLC6A4 (cellular pActivity 7.64); SLC6A2 (cellular pActivity 7.32)
PD093225: SLC6A3 (cellular pActivity 6.57); SLC6A4 (cellular pActivity 5.46); SLC6A2 (cellular pActivity 6.14)
PD093233: SLC6A3 (cellular pActivity 6.59); SLC6A2 (cellular pActivity 5.96); SLC6A4 (cellular pActivity 6.19)
PD089678: SLC6A3 (cellular pActivity 6.6); SLC6A2 (cellular pActivity 6.04); SLC6A4 (cellular pActivity 5.21)
PD093229: SLC6A3 (cellular pActivity 6.61); SLC6A4 (cellular pActivity 5.72); SLC6A2 (cellular pActivity 5.57)
PD093245: SLC6A3 (cellular pActivity 6.65); SLC6A4 (cellular pActivity 5.22); SLC6A2 (cellular pActivity 6.96)
PD089983: SLC6A3 (cellular pActivity 6.85)
PD047251: SLC6A3 (cellular pActivity 6.91); SLC6A2 (cellular pActivity 6.42)
JHW 007 hydrochloride: SLC6A3 (cellular pActivity 7.14)
PD089987: SLC6A3 (cellular pActivity 7.15)
PD093211: SLC6A3 (cellular pActivity 8.07); SLC6A4 (cellular pActivity 6.15); SLC6A2 (cellular pActivity 7.66)
PD132379: SLC6A3 (cellular pActivity 8.15); SLC6A4 (cellular pActivity 5.92); SLC6A2 (cellular pActivity 8.4)
PD089985: SLC6A3 (cellular pActivity 8.23)
PD135455: SLC6A3 (covalent; biochemical pActivity 6.21)
PD135451: SLC6A3 (covalent; biochemical pActivity 6.38)
PD135457: SLC6A3 (covalent; biochemical pActivity 6.55)
PD135676: SLC6A3 (covalent; biochemical pActivity 6.55)
PD135674: SLC6A3 (covalent; biochemical pActivity 6.62)
PD135675: SLC6A3 (covalent; biochemical pActivity 6.79)
PD135453: SLC6A3 (covalent; biochemical pActivity 6.8)
PD135679: SLC6A3 (covalent; biochemical pActivity 7.0)
PD135681: SLC6A3 (covalent; biochemical pActivity 7.02)
PD135677: SLC6A3 (covalent; biochemical pActivity 7.12)
PD135678: SLC6A3 (covalent; biochemical pActivity 7.17)
PD135680: SLC6A3 (covalent; biochemical pActivity 7.18)
PD135461: SLC6A3 (covalent; biochemical pActivity 7.48)
